# VA3

Organism: Caenorhabditis elegans
Source: WormBase anatomy annotations

Ventral cord motor neuron, innervates ventral body muscles

Genes expressed here (15):
- ace-2 (Carboxylic ester hydrolase): WBPaper00049020
- acr-2 (Acetylcholine receptor subunit beta-type acr-2): WBPaper00060815 | enriched, WBPaper00061651; WBPaper00065841
- bnc-1 (Basonuclin zinc finger protein homolog): WBPaper00051453 | enriched, WBPaper00061651; WBPaper00065841
- ceh-13 (Homeobox protein ceh-13): WBPaper00060123 | enriched, WBPaper00065841
- cfi-1 (AT-rich interactive domain-containing protein cfi-1): WBPaper00051453
- cho-1 (High-affinity choline transporter 1): WBPaper00049020 | enriched, WBPaper00061651; WBPaper00065841
- del-1 (Amiloride-sensitive sodium channel subunit alpha;Degenerin del-1): WBPaper00051453 | enriched, WBPaper00065841
- exc-7 (RRM domain-containing protein): WBPaper00058767 | enriched, WBPaper00061651
- lin-39 (Homeobox protein lin-39): WBPaper00059042; WBPaper00060123; WBPaper00062521 | enriched, WBPaper00065841; WBPaper00066550
- lin-41 (Protein lin-41): WBPaper00061922
- mab-5 (Homeobox protein mab-5): WBPaper00060123 | enriched, WBPaper00065841
- unc-17 (Vesicular acetylcholine transporter unc-17): WBPaper00049020 | enriched, WBPaper00065841
- unc-3 (Transcription factor unc-3): WBPaper00059042 | enriched, WBPaper00065841
- unc-4 (Homeobox protein unc-4): WBPaper00060123 | enriched, WBPaper00061651; WBPaper00065841
- unc-62 (Homeobox protein unc-62): WBPaper00060123 | enriched, WBPaper00061651; WBPaper00065841

Genes expressed here: WBPaper00060123 (17):
ceh-21, ceh-18, ceh-89, ceh-38, ceh-48, nsy-7, ceh-100, ceh-74, ceh-39, ceh-30, ceh-82, ceh-41, ceh-58, ceh-88, zfh-2, ceh-44, ceh-20

Genes expressed here: enriched, WBPaper00061651; WBPaper00065841 (34):
- cle-1 (Collagen alpha-1(XVIII) chain;Endostatin domain-containing protein;Fibronectin type-III domain-containing protein)
- F08D12.12 (RING-type domain-containing protein)
- F47D12.3 (BTB/POZ domain-containing protein)
- gem-4 (Nicotinic receptor-associated protein 1)
- glb-22 (GLOBIN domain-containing protein;Globin domain-containing protein)
- hex-1 (Beta-hexosaminidase A)
- hsp-70 (Heat shock protein 70)
- K07C11.7 (Calcineurin-like phosphoesterase domain-containing protein;UPF0046 protein K07C11.7)
- K09E4.4 (Alpha-N-acetylglucosaminidase)
- K09F6.10 (DNA-directed DNA polymerase)
- K09F6.13 (Nuclear receptor domain-containing protein)
- lgc-36 (Ligand-Gated ion Channel)
- nanp-1 (Phosphoglycolate phosphatase)
- nlp-13 (Neuropeptide-Like Protein)
- nlp-21 (Neuropeptide-Like Protein)
- nlp-71 (Neuropeptide-Like Protein)
- nlp-9 (Neuropeptide-Like Protein)
- nssp-12 (Neuropeptide-Like Protein)
- nssp-78 (Accessory protein 7b;Zf-C5HC2 domain-containing protein)
- oig-5 (Ig-like domain-containing protein)
- soem-1 (Protein soem-1)
- T28D6.5 (CUB domain-containing protein)
- tsp-7 (Tetraspanin)
- ttr-52 (Transthyretin-like protein 52)
- twk-30 (Fibronectin type-III domain-containing protein)
- twk-40 (Potassium channel domain-containing protein)
- twk-43 (Potassium channel domain-containing protein)
- twk-48 (Potassium channel domain-containing protein)
- twk-49 (Potassium channel domain-containing protein)
- unc-41 (Putative stoned B-like protein)
- VM106R.1 (BTB domain-containing protein)
- Y119C1B.3 (Transmembrane protein 26)
- Y53F4B.51 (uncharacterized protein)
- ZC155.2 (Histone H2A/H2B/H3 domain-containing protein)

Genes expressed here: enriched, WBPaper00061651 (34):
F38B6.2, W05H12.1, rab-3, unc-80, mec-12, C30E1.9, his-72, enol-1, mfsd-6, kin-1, tent-5, F32B4.5, gpd-2, ric-4, frm-1, tos-1, oaz-1, cpx-1, snt-1, C08G9.1, T10B5.4, ftt-2, gpr-158, tpan-1, aldo-1,
xbp-1, vps-25, pck-1, Y55B1BR.6, eat-6, Y43F8B.2, unc-115, unc-69, his-24

Genes expressed here: enriched, WBPaper00061651; WBPaper00065841; WBPaper00066550 (16):
- zyx-1 (Zyxin)
- ZK622.5 (Cadherin domain-containing protein)
- nlp-15 (Neuropeptide-Like Protein)
- gar-2 (G-protein coupled receptors family 1 profile domain-containing protein;Muscarinic acetylcholine receptor gar-2)
- nlp-58 (Neuropeptide-Like Protein)
- C13A2.12 (Trichohyalin)
- C01C4.3 (Protein kinase domain-containing protein;Putative serine/threonine-protein kinase C01C4.3)
- F52A8.3 (uncharacterized protein)
- blos-2 (Biogenesis of lysosome-related organelles complex 1 subunit 2)
- pqn-52 (DUF1080 domain-containing protein)
- madd-4 (Protein madd-4)
- lgc-31 (Neur_chan_memb domain-containing protein;Neurotransmitter-gated ion-channel transmembrane domain-containing protein)
- sfrp-1 (NTR domain-containing protein;Secreted frizzled-related protein 1;Secreted frizzled-related protein 5-like)
- T19C3.3 (uncharacterized protein)
- F22B5.4 (Mitochondrial cytochrome c oxidase subunit VIa)
- F08G5.3 (BMERB domain-containing protein;Mnd1 domain-containing protein)

Genes expressed here: enriched, WBPaper00061651; WBPaper00066550 (8):
- F38B6.17 (ncRNA)
- F43C9.2 (Calmodulin;EF-hand domain-containing protein)
- hsp-16.11 (Heat shock protein Hsp-16.1/Hsp-16.11)
- lin-15A (Protein lin-15A)
- lin-15B (Protein lin-15B)
- tba-2 (Tubulin alpha-2 chain)
- unc-54 (Myosin-4)
- W02C12.2 (CX3C2 protein;Proteolipid protein 2)

Genes expressed here: enriched, WBPaper00065841 (248):
cav-1, acy-2, C54G7.1, arrd-6, R07D5.2, flp-16, nssp-21, C09G5.13, iglr-1, T01G1.2, K01A11.1, cpd-2, F08G12.3, gopc-1, Y92H12BL.4, Y73B6A.1, T05C1.2, flp-18, acc-4, W10C4.1, K03H6.5, mig-13, irk-2, C24H12.2, unc-49,
mec-1, Y46D2A.1, T08G5.13, F02A9.1, hhat-1, hot-8, C26D10.6, F33D11.16, T04C9.7, nssp-20, ckr-2, F59A6.2, mom-5, lect-2, H08M01.1, unc-52, C45G9.15, hpo-30, K01A11.8, twk-2, unc-8, rrc-1, F46C5.2, col-130, dop-5,
lgc-35, nssp-30, twk-46, ZK1067.4, flp-11, F55C5.6, npr-30, glb-18, T10C6.16, frpr-19, elt-1, lin-2, nlp-59, bar-1, unc-75, tba-9, unc-77, M03E7.1, ceh-12, acr-19, ugt-65, H14E04.2, C45G9.8, msh-5, lgc-4,
igcm-1, hlh-32, glb-7, linc-136, ces-1, W05E10.5, talp-3, syg-2, F08G5.19, F29B9.12, ZK353.10, acr-24, twk-39, H43I07.4, gtnt-48, C25A6.1, gpdh-1, acly-1, F22F1.2, epac-1, C06E7.2, arrd-26, asic-1, cpg-7, F32B5.2,
ZK673.11, lgc-37, unc-129, F21A9.2, zag-1, Y32F6A.4, gtnt-3, acs-2, mihp-1, pkg-2, rgs-4, F41F3.10, odr-2, selt-1.2, rsa-2, F23C8.13, sng-1, F26E4.3, vab-7, T28F12.1, T25B9.3, daf-37, twk-13, ztf-26, F46A8.11,
gnrr-1, cutl-19, ckr-1, F46A8.9, pll-1, frpr-5, mig-39, mgl-3, B0391.8, mctp-1, acs-20, fbxb-69, cdh-1, rabr-3, glr-4, acox-1.5, F21D12.3, dmsr-2, EGAP4.1, dop-3, F02E9.10, exp-2, F10C2.3, rig-6, ndnf-1,
ncx-4, F53F8.6, mec-9, Y18H1A.18, nssp-11, C24H12.1, egl-47, K09F6.15, C26G2.2, acr-18, C06E2.9, F16C3.1, F08F3.1, smd-1, twk-29, R10E11.5, gbb-1, anp-1, gab-1, nlp-14, ZK757.2, lgc-38, nep-21, cest-19, gbb-2,
sto-6, C18B2.2, dhs-17, C15F1.2, rfl-1, try-7, Y37F4.1, vab-23, B0391.14, ZK742.6, Y105E8A.1, lron-14, cal-4, unc-55, Y39A3B.1, dhs-16, fmil-1, hot-2, npr-39, lron-5, linc-165, F11C1.4, F54E4.4, nep-26, fbxb-67,
trp-1, acr-9, rabr-4, tag-89, hecw-1, F43G6.4, rhgf-1, acs-24, asp-9, Y53F4B.12, dmsr-7, acc-1, F14B4.1, K05F1.1, twk-35, cyts-1, hot-6, glb-30, npr-37, Y76B12C.9, F32D8.7, F21D5.9, cutl-23, Y46D2A.6, F38B6.6,
npr-43, lgc-42, K09F6.6, cut-3, pry-1, cha-1, tmc-1, ZK353.4, Y73E7A.3, T23G4.2, mab-9, agr-1, T01C1.4, K08D9.4, egl-44, C05B5.4, exp-1, zzz-1, F59A7.14, tag-4, npr-5, acr-14, ZK54.3

Genes expressed here: enriched, WBPaper00065841; WBPaper00066550 (28):
B0563.18, C44H4.6, C47E8.3, ccb-2, dbl-1, flp-32, flp-9, gnrr-4, jnk-1, K09F6.9, kvs-1, lact-5, linc-35, marc-5, mig-1, ncam-1, sod-4, sulp-2, T10C6.7, T13H5.1, tag-180, tlp-1, trhr-1, twk-7, unc-6,
vnut-1, Y72A10A.1, zig-8

Genes expressed here: enriched, WBPaper00066550 (47):
- tes-1 (uncharacterized protein)
- unc-43 (Calcium/calmodulin-dependent protein kinase II association-domain domain-containing protein;Calcium/calmodulin-dependent protein kinase type II)
- rpl-17 (Large ribosomal subunit protein uL22)
- rpl-15 (Large ribosomal subunit protein eL15)
- F36G3.2 (GNAT family N-acetyltransferase)
- rmh-1 (RecQ-mediated genome instability protein 1 homolog)
- rps-5 (Small ribosomal subunit protein uS7)
- nssp-19 (Neuropeptide-Like Protein)
- snt-5 (C2 domain-containing protein)
- T19C4.5 (GLOBIN domain-containing protein)
- M03F8.6 (Neur_chan_LBD domain-containing protein)
- F36H9.7 (UPAR/Ly6 domain-containing protein)
- nte-1 (Patatin-like phospholipase domain-containing protein ZK370.4)
- rplp-0 (Large ribosomal subunit protein uL10)
- kpc-1 (Furin-like protease kpc-1)
- rps-7 (Small ribosomal subunit protein eS7)
- C04E6.7 (HAD family phosphatase)
- dmsr-5 (G-protein coupled receptors family 1 profile domain-containing protein)
- R53.5 (Peroxiredoxin-like 2A)
- rpl-26 (Large ribosomal subunit protein uL24)
- vab-8 (Kinesin-like protein vab-8)
- F46A8.13 (ncRNA)
- F57B1.5 (MARVEL domain-containing protein)
- far-1 (Fatty-acid and retinol-binding protein 1)
- ZK1320.13 (Purkinje cell protein 4-like protein 1)
- hsp-16.48 (Heat shock protein Hsp-16.48/Hsp-16.49)
- C06G3.3 (uncharacterized protein)
- ZK829.7 (Enoyl reductase (ER) domain-containing protein)
- ben-1 (Tubulin beta chain)
- hsp-16.2 (Heat shock protein hsp-16.2;SHSP domain-containing protein)
- apl-1 (Amyloid-beta-like protein)
- cpna-5 (Copine family protein 5)
- hum-1 (Unconventional myosin-Ie)
- lron-10 (eLRR (extracellular Leucine-Rich Repeat) ONly)
- feh-1 (Amyloid beta A4 precursor protein-binding family B member 2-like;Protein Fe65 homolog)
- C09G1.4 (uncharacterized protein)
- K02A2.5 (uncharacterized protein)
- rfip-1 (FIP-RBD domain-containing protein)
- pdhk-2 (putative)
- T07F12.4 (Protein kinase domain-containing protein)
- ccep-135 (uncharacterized protein)
- DH11.5 (C2 domain-containing protein)
- C15H9.9 (Protein sleepless)
- T27E4.1 (C2 domain-containing protein)
- sto-5 (Band 7 domain-containing protein)
- hsp-16.41 (Heat shock protein Hsp-16.41)
- C05C12.6 (uncharacterized protein)

Identifier: WBbt:0004868
Parent terms: is a ventral cord neuron; is a VA neuron
